Scutellaria baicalensis: curated Gene Ontology annotations
Source: UniProt-GOA
Evidence codes: IDA direct assay

baicalin beta-D-glucuronidase activity (molecular function, GO:0052748)
- SGUS (Baicalin-beta-D-glucuronidase): enables, IDA PMID:10858442
